Organism: Danio rerio
Source: FishEnrichr library GO Biological Process 2018
Set type: genes annotated to a Gene Ontology biological process

Genes (18):
- axin1 (axin 1)
- csrp1a (cysteine and glycine rich protein 1a)
- map2k4a (mitogen-activated protein kinase kinase 4a)
- map2k4b (mitogen-activated protein kinase kinase 4b)
- map2k7 (mitogen-activated protein kinase kinase 7)
- map3k10 (mitogen-activated protein kinase kinase kinase 10)
- map3k12 (mitogen-activated protein kinase kinase kinase 12)
- map3k21 (mitogen-activated protein kinase kinase kinase 21)
- map3k9 (mitogen-activated protein kinase kinase kinase 9)
- mapk10 (mitogen-activated protein kinase 10)
- mapk8b (mitogen-activated protein kinase 8b)
- mapk8ip3 (mitogen-activated protein kinase 8 interacting protein 3)
- mapk9 (mitogen-activated protein kinase 9)
- ripk1l (receptor (TNFRSF)-interacting serine-threonine kinase 1, like)
- ripk2 (receptor-interacting serine-threonine kinase 2)
- si:ch211-45c16
- si:dkey-17m8
- spag9a (sperm associated antigen 9a)

Gene set: JNK cascade (GO:0007254)
